Organism: Rattus norvegicus
Source: miEAA, miRWalk GO mature

microRNAs (6):
rno-miR-30c-5p, rno-miR-338-3p, rno-miR-383-5p, rno-miR-30a-5p, rno-miR-124-3p, rno-miR-190a-5p

microRNA set: GO0006913 nucleocytoplasmic transport
